GW607049C
Homo sapiens, DSigDB

Evidence: kinase inhibitor profiling, GSK panel

Targets (1):
- EPHA2 (EPH receptor A2): 10.41% of control activity at 1uM
